GO term: postsynaptic specialization organization
Species: Homo sapiens
Database: Gene Ontology annotations
Description: A process that results in the assembly, arrangement of constituent parts, or disassembly of a postsynaptic specialization, a structure that lies adjacent to the cytoplasmic face of the postsynaptic membrane.
Identifier: GO:0099084
Synonyms: post synaptic specialization organization; post-synaptic specialization organization; postsynaptic specialization organisation
Parent terms: is a organelle organization; part of postsynapse organization
Child terms with annotated genes: postsynaptic density organization (31); postsynaptic specialization assembly (15)
Aspect: biological process
Evidence codes: IBA biological aspect of ancestor; IEA electronic annotation

Genes annotated directly (3):
- CNKSR2 (connector enhancer of kinase suppressor of Ras 2): involved in, IBA; IEA
- INSYN1 (inhibitory synaptic factor 1): involved in, IEA
- MYO9A (myosin IXA): involved in, IEA

Further genes annotated to more specific terms (34):
RELN, PPFIA2, DLG3, RAPSN, CADM1, PTEN, NRXN1, C1QL2, NTNG2, NRXN3, NRXN2, TMEM108, NPTX1, DLG4, OPHN1, DLG2, CSMD2, TANC2, CNTNAP1, SHANK3, NLGN1, SHANK1, CRKL, NLGN2, PRICKLE1,
ARF6, CRK, SYNGAP1, ITGB3, ZDHHC12, LRRC4, GIT1, DLG1, C1QL3
